# SNAPC1

Organism: Homo sapiens
Source: miEAA, miRTarBase mature

microRNAs (7):
- hsa-miR-4742-3p
- hsa-miR-496
- hsa-miR-4494
- hsa-miR-375-3p
- hsa-miR-556-3p
- hsa-miR-3117-3p
- hsa-miR-1197
